Organism: Danio rerio
Source: ZFIN single-gene phenotypes, by affected structure or process
Aspect: zebrafish anatomy

Genes whose perturbation gives this phenotype (5):
- cdkn2aip (CDKN2A interacting protein): (decreased amount) cdkn2aip<cas009/cas009> ZDB-PUB-170419-3; (decreased amount) TU + MO1-cdkn2aip ZDB-PUB-170419-3
- pitx2 (paired-like homeodomain 2): (increased distribution) pitx2<ups6/ups6> ZDB-PUB-180629-6
- piwil2 (piwi-like RNA-mediated gene silencing 2): (increased distribution) AB + MO1-piwil2 ZDB-PUB-110609-33; (increased amount) AB + MO1-piwil2 ZDB-PUB-110609-33
- wnt8a (wingless-type MMTV integration site family, member 8a): (decreased amount) TU + MO1-wnt8a + MO2-wnt8a ZDB-PUB-170419-3
- zdhhc13 (zDHHC palmitoyltransferase 13): (decreased distribution) AB + MO2-zdhhc13 ZDB-PUB-140513-202; (decreased distribution) AB + MO1-zdhhc13 ZDB-PUB-140513-202

Phenotype: presumptive ventral mesoderm
Portion of presumptive mesoderm fated to become ventral mesoderm. Determined by fate mapping.
Identifier: ZFA:0001714
Parent terms: is a presumptive mesoderm
